# PMC6572052 F3

Organism: Homo sapiens
Source: Enrichr library PFOCR Pathways 2023
Set type: genes read from a pathway figure of a published paper
Resource: https://pfocr.wikipathways.org/

Genes (15):
- BAMBI (BMP and activin membrane bound inhibitor)
- BMPR2 (bone morphogenetic protein receptor type 2)
- FMOD (fibromodulin)
- FST (follistatin)
- IFNG (interferon gamma)
- LTBP1 (latent transforming growth factor beta binding protein 1)
- NEO1 (neogenin 1)
- NODAL (nodal growth differentiation factor)
- PITX2 (paired like homeodomain 2)
- SMAD2 (SMAD family member 2)
- SMAD3 (SMAD family member 3)
- SMAD4 (SMAD family member 4)
- SMURF2 (SMAD specific E3 ubiquitin protein ligase 2)
- SP1 (Sp1 transcription factor)
- TNF (tumor necrosis factor)

Study: PMC6572052
